Organism: Homo sapiens
Source: Enrichr library PhenGenI Association 2021
Set type: genes mapped to variants associated with a trait
Resource: https://www.ncbi.nlm.nih.gov/gap/phegeni

Genes (76):
- RIN2 (Ras and Rab interactor 2)
- SNAR-A12 (small NF90 (ILF3) associated RNA A12)
- LOC102724618
- NXT1 (nuclear transport factor 2 like export factor 1)
- LOC102723403 (uncharacterized LOC102723403)
- IGSF21 (immunoglobin superfamily member 21)
- SRP14-DT (SRP14 divergent transcript)
- ATAD2B (ATPase family AAA domain containing 2B)
- CDH2 (cadherin 2)
- CHD9 (chromodomain helicase DNA binding protein 9)
- RPS18P12 (ribosomal protein S18 pseudogene 12)
- MIR4431 (microRNA 4431)
- SULT2A1 (sulfotransferase family 2A member 1)
- B3GALT1 (beta-1,3-galactosyltransferase 1)
- PPIGP1 (peptidylprolyl isomerase G pseudogene 1)
- DDIAS (DNA damage induced apoptosis suppressor)
- ACBD7 (acyl-CoA binding domain containing 7)
- RNA5SP56 (RNA, 5S ribosomal pseudogene 56)
- RPS14P4 (ribosomal protein S14 pseudogene 4)
- ZNF789 (zinc finger protein 789)
- TRI-AAT11-1 (tRNA-Ile (anticodon AAT) 11-1)
- HMBOX1 (homeobox containing 1)
- SLC24A4 (solute carrier family 24 member 4)
- KCNA4 (potassium voltage-gated channel subfamily A member 4)
- PSMC1P12 (proteasome 26S subunit, ATPase 1 pseudogene 12)
- EXOC6 (exocyst complex component 6)
- SLC22A25 (solute carrier family 22 member 25)
- CPSF2 (cleavage and polyadenylation specific factor 2)
- NTM (neurotrimin)
- FZD10-AS1 (FZD10 antisense RNA 1)
- UBXN2A (UBX domain protein 2A)
- BMF (Bcl2 modifying factor)
- ASB3 (ankyrin repeat and SOCS box containing 3)
- LOC102724006
- SLC8A1 (solute carrier family 8 member A1)
- LINC02914 (long independently transcribed non-coding RNA 2914)
- CYP2C59P (cytochrome P450 family 2 subfamily C member 59, pseudogene)
- SNRPN (small nuclear ribonucleoprotein polypeptide N)
- RPL3P4 (ribosomal protein L3 pseudogene 4)
- GLULP5 (glutamate-ammonia ligase pseudogene 5)
- RANP6 (RAN pseudogene 6)
- ZKSCAN5 (zinc finger with KRAB and SCAN domains 5)
- MVB12B (multivesicular body subunit 12B)
- RYR2 (ryanodine receptor 2)
- CASC16 (cancer susceptibility 16)
- RPL29P22 (ribosomal protein L29 pseudogene 22)
- FSHB (follicle stimulating hormone subunit beta)
- ZC3H4 (zinc finger CCCH-type containing 4)
- TP53 (tumor protein p53)
- TRIM4 (tripartite motif containing 4)
- HHEX (hematopoietically expressed homeobox)
- MYO3B (myosin IIIB)
- ARPC1A (actin related protein 2/3 complex subunit 1A)
- NAALADL2 (N-acetylated alpha-linked acidic dipeptidase like 2)
- GRID2 (glutamate ionotropic receptor delta type subunit 2)
- ARHGAP24 (Rho GTPase activating protein 24)
- MTND4P20 (MT-ND4 pseudogene 20)
- FBXL7 (F-box and leucine rich repeat protein 7)
- SGCD (sarcoglycan delta)
- FBXO8 (F-box protein 8)
- BCL2L11 (BCL2 like 11)
- RPL7AP54 (ribosomal protein L7a pseudogene 54)
- ACTL8 (actin like 8)
- RNA5SP478 (RNA, 5S ribosomal pseudogene 478)
- KLHL31 (kelch like family member 31)
- MXD3 (MAX dimerization protein 3)
- MGC12916 (uncharacterized protein MGC12916)
- STARD9 (StAR related lipid transfer domain containing 9)
- TMEM178A (transmembrane protein 178A)
- LOC101928516 (uncharacterized LOC101928516)
- MYB (MYB proto-oncogene, transcription factor)
- TPTE2P1 (TPTE2 pseudogene 1)
- ZNF446 (zinc finger protein 446)
- ANO2 (anoctamin 2)
- PLEKHS1 (pleckstrin homology domain containing S1)
- TBX5 (T-box transcription factor 5)

Gene set: Hormones
